# Human alphaherpesvirus 3 helicase-primase helicase subunit (gene: ORF55)

Organism: Homo sapiens
Source: Enrichr library Virus-Host PPI P-HIPSTer 2020
Set type: human proteins that interact, or are predicted to interact, with a virus or viral protein
Resource: http://phipster.org/

Genes (39):
ABCA10, ABCA5, ABCB1, ABCB11, ABCB4, ABCB6, ABCB7, ABCC1, ABCC10, ABCC11, ABCC12, ABCC2, ABCC5, ABCC9, ABCD1, ABCF2, ABCG4, AK9, ATM, BRCA1, CFTR, ELAVL1, GRB2, ITGA4, SFN,
SRC, STAT1, STAT3, TAP1, TAP2, TK1, TP53, VCP, YWHAB, YWHAE, YWHAG, YWHAH, YWHAQ, YWHAZ
